Organism: Rattus norvegicus
Source: Gene Ontology annotations
Aspect: cellular component
Evidence codes: ISO sequence orthology

Genes annotated directly (2):
- Emd (emerin): located in, ISO
- Tmem240 (transmembrane protein 240): located in, ISO

GO term: TMEM240-body
A multilamellar subcellular structure formed in the cytoplasm of developing neuron, composed of Tmem240 and Emd proteins.
Identifier: GO:0160045
Synonyms: T240-body
Parent terms: is a intracellular membrane-bounded organelle
